# IN1075

Organism: Homo sapiens
Source: DSigDB
Evidence: kinase inhibitor profiling, Roche panel

Targets (1):
- CDK5 (cyclin dependent kinase 5): Ki 7.94328 nM
